alpha thalassemia
Rattus norvegicus, Alliance of Genome Resources disease annotations

A thalassemia involving the genes HBA1and HBA2 hemoglobin genes.

Identifier: DOID:1099
Synonyms: alpha thalassaemia; alpha-thalassemia and related diseases; alpha-Thalassemias; A-Thalassemia
Parent terms: is a thalassemia
Child terms with annotated genes: alpha thalassemia-X-linked intellectual disability syndrome (1); hemoglobin H disease (3); alpha-thalassemia myelodysplasia syndrome (1); Hydrops Fetalis (4)
Evidence codes: IAGP association of genotype and phenotype; IEA electronic annotation

Associated genes (10):
- Hba-a1 (hemoglobin alpha, adult chain 1): implicated, IAGP PMID:14555303 | marker via orthology, IEA based on HBA1 (Hsa), HBA2 (Hsa) | implicated via orthology, IEA based on HBA2 (Hsa)
- Hbb-bt (hemoglobin, beta adult t chain): implicated via orthology, IEA based on HBB (Hsa)
- Sftpa1 (surfactant protein A1): marker via orthology, IEA based on SFTPA1 (Hsa)
- Hba-a3 (hemoglobin alpha, adult chain 3): implicated via orthology, IEA based on HBA2 (Hsa)
- Alb (albumin): marker via orthology, IEA based on ALB (Hsa)
- Hba-a2 (hemoglobin alpha, adult chain 2): marker via orthology, IEA based on HBA1 (Hsa), HBA2 (Hsa) | implicated via orthology, IEA based on HBA2 (Hsa)
- Hbb-b1 (hemoglobin, beta adult major chain): implicated via orthology, IEA based on HBB (Hsa)
- Hp (haptoglobin): marker via orthology, IEA based on HP (Hsa)
- Hbbl1 (hemoglobin subunit beta like 1): implicated via orthology, IEA based on HBB (Hsa)
- Gpx1 (glutathione peroxidase 1): implicated via orthology, IEA based on GPX1 (Hsa)

Further genes annotated to more specific terms (5):
Atrx, Ephb4, Lbr, Mdfic, Piezo1
